Organism: Caenorhabditis elegans
Source: Gene Ontology annotations
Aspect: biological process
Evidence codes: IDA direct assay

Genes annotated directly (2):
- spp-12 (Saposin B-type domain-containing protein): involved in, IDA PMID:22519640
- spp-1 (Saposin B-type domain-containing protein): involved in, IDA PMID:22519640

GO term: pore formation in membrane of another organism
The aggregation, arrangement and bonding together of a set of components by an organism to form a pore complex in a membrane of another organism.
Identifier: GO:0035915
Synonyms: pore complex assembly in other organism; pore complex biogenesis in other organism; pore formation in membrane of other organism; pore formation in other organism
Parent terms: is a disruption of plasma membrane integrity in another organism
